# Hip Circumference

Organism: Homo sapiens
Source: Harmonizome dataset DisGeNET Gene-Phenotype Associations
Set type: phenotype
Association: gene-phenotype associations curated from genetic association studies
Measurement: genetic association by data aggregation from genome-wide association and other genetic association studies

Genes (63):
- NPC1 (NPC intracellular cholesterol transporter 1)
- MC4R (melanocortin 4 receptor)
- AMZ1 (archaelysin family metallopeptidase 1)
- ZRANB3 (zinc finger RANBP2-type containing 3)
- DGKG (diacylglycerol kinase gamma)
- SLC39A13 (solute carrier family 39 member 13)
- FTO (FTO alpha-ketoglutarate dependent dioxygenase)
- EPB41L1 (erythrocyte membrane protein band 4.1 like 1)
- FAF1 (Fas associated factor 1)
- BRINP1 (BMP/retinoic acid inducible neural specific 1)
- H2BC7 (H2B clustered histone 7)
- SFMBT1 (Scm like with four mbt domains 1)
- NRXN3 (neurexin 3)
- KIRREL3 (kirre like nephrin family adhesion molecule 3)
- ADCY3 (adenylate cyclase 3)
- ETV5 (ETS variant transcription factor 5)
- PDXDC1 (pyridoxal dependent decarboxylase domain containing 1)
- MYH9 (myosin heavy chain 9)
- GDF5 (growth differentiation factor 5)
- RSPO3 (R-spondin 3)
- ZBTB38 (zinc finger and BTB domain containing 38)
- PLXND1 (plexin D1)
- EBF1 (EBF transcription factor 1)
- ADCY9 (adenylate cyclase 9)
- GIPR (gastric inhibitory polypeptide receptor)
- L3MBTL3 (L3MBTL histone methyl-lysine binding protein 3)
- ZFAT (zinc finger and AT-hook domain containing)
- TNNI3K (TNNI3 interacting kinase)
- PRKD1 (protein kinase D1)
- DNAH10 (dynein axonemal heavy chain 10)
- ANAPC10 (anaphase promoting complex subunit 10)
- GNA12 (G protein subunit alpha 12)
- MACROD2 (mono-ADP ribosylhydrolase 2)
- FAIM2 (Fas apoptotic inhibitory molecule 2)
- COBLL1 (cordon-bleu WH2 repeat protein like 1)
- CYP17A1 (cytochrome P450 family 17 subfamily A member 1)
- NOTCH4 (notch receptor 4)
- SBK1 (SH3 domain binding kinase 1)
- LIN7C (lin-7 cell polarity scaffold C)
- BLTP3A (bridge-like lipid transfer protein family member 3A)
- FOXO3 (forkhead box O3)
- HMGA2 (high mobility group AT-hook 2)
- CADM2 (cell adhesion molecule 2)
- DLEU7 (deleted in lymphocytic leukemia 7)
- BDNF (brain derived neurotrophic factor)
- TTC39B (tetratricopeptide repeat domain 39B)
- STX1B (syntaxin 1B)
- CLIP1 (CAP-Gly domain containing linker protein 1)
- TCF7L2 (transcription factor 7 like 2)
- TFAP2B (transcription factor AP-2 beta)
- ZC3H4 (zinc finger CCCH-type containing 4)
- ATP2A1 (ATPase sarcoplasmic/endoplasmic reticulum Ca2+ transporting 1)
- FPGT-TNNI3K (FPGT-TNNI3K readthrough)
- CCDC92 (coiled-coil domain containing 92)
- EVI2B (ecotropic viral integration site 2B)
- LTN1 (listerin E3 ubiquitin protein ligase 1)
- NF1 (neurofibromin 1)
- CALCR (calcitonin receptor)
- RMC1 (regulator of MON1-CCZ1)
- ADAMTSL3 (ADAMTS like 3)
- MCM6 (minichromosome maintenance complex component 6)
- TOP2A (DNA topoisomerase II alpha)
- GNAT2 (G protein subunit alpha transducin 2)

Link: https://www.disgenet.org/browser/0/1/0/C0562350
